TOE1 human tf ARCHS4 coexpression
Homo sapiens, Enrichr library ARCHS4 TFs Coexp

Set type: genes whose expression correlates most with the named gene across public RNA-seq samples
Resource: http://amp.pharm.mssm.edu/archs4

Genes (299):
HASPIN, SRM, PLK1, BUB1, TMEM26, DTL, PSMC3IP, WDR43, SLC1A5, TPX2, CTD-2302E22.1, CCNB1, PWP1, THAP7, LARP4P, TRMT10C, FASTKD4, NOL10, XRCC6, ZPBP, EEF1B2P8, CENPM, NIP7, FANCD2, SNRPD1,
DAP3, MEIOB, RP4-781L3.1, BYSL, KLHL15, XRCC5, KIF23, PA2G4, GART, CCNF, CCNE1, UNG, SMYD2, EIF3C, NHP2, SF3A3, CCNA2, SUPT16H, CDC6, CDCA2, CENPN, AC026954.6, PKMYT1, HEATR1, ESPL1,
RPL12P32, NFRKB, RFC5, MTHFD1L, CENPO, LAS1L, SNRPB, POP7, CCT5, MCM4, ZNF74, DDIAS, GRPEL1, DKC1, RXRB, MCM6, RP11-477G18.1, ABCF2, NUP155, DDOST, SAE1, CCT6A, RP1-206D15.5, OR51B6, SNRPA1,
AEN, SERPINA5, H2AZ1, CLEC18A, KIF4A, PIGT, KIF2C, MAP3K4, RP11-760D2.13, CTPS1, ACOT8, FTSJ1, PSMB7, HJURP, FARSA, TK1, PHF19, CCT2, E2F1, RAE1, DTYMK, STOML2, GTF3C2, GRWD1, EXOSC9,
FBXL12, CDC25A, RUMY3, APEX2, CDCA3, CDT1, POLA2, CCT8, TIMM8A, RP3-337H4.6, RP4-583P15.14, ABT1, RFWD3, MCM10, UXT, NOP58, DDX39A, HSPB1P1, PPIA, RNASEH2A, MCM3, CCT3, ZNRD2, POLE3, PITRM1,
ISYNA1, PCNA, RSL1D1, PDK3, BRIX1, PHB1P11, MTHFD2, RP11-550C4.4, TCF19, TRIP13, GS1-600G8.4, SRSF2, EIF6, RP11-462L8.2, UMPS, SOD1P3, NOP16, TARS1, CDC45, RCC1, RP3-477O4.5, FRMPD2, SMPD4P1, RFC4, MAD2L1,
RP11-399D15.1, TTLL12, IFRD2, MRPS2, COX6CP13, PRSS53, RPP40, RP11-147K6.1, TICRR, DAXX, MELK, RFC2, TRMT61A, EFTUD2, CCT7, KIF22, CENPU, ATP6V0A2, CDC20, RFC3, AP000343.1, SLC25A17, FEN1, TMEM208, RANBP1,
CDCA5, CCDC86, TOMM5, BUB3, DDX56, ATIC, TUBA1B, CDCA7, AC006987.6, PAGE1, COASY, LILRA3, RP11-270C12.3, NCAPH, RPL7AP2, KIF20A, MRPS18B, TUBG1, EIF3I, RP11-925D8.1, DNAJC9, RP11-392E22.5, CDCA4, ZBTB49, PPRC1,
AURKB, CLEC18B, JMJD4, GEMIN4, RBM48P1, OIP5, RAN, RP11-349G13.1, NMRAL1, INHA, TCP1, EIF2B1, CTD-2545M3.6, BTNL2, AC004754.3, MIS18A, TEAD4, ORC1, RP1-130H16.18, GTPBP4, MCM7, BTF3P11, DPM2, TSFM, ARL13A,
NPM3, MRTO4, SMPD4, ETF1, EBP, ILF2, RP11-520H14.1, SPAG5, GPATCH4, UBE2T, MCM5, EIF3D, NUFIP1, DDX21, NCAPG, CYREN, URB2, DDX41, CT45A10, MPV17L2, SUSD3, CLCNKA, LDHB, PSMA5, LIMS2,
RPL12P43, SLC25A1P5, DERL1, RP11-288C17.1, FANCE, PRPF38A, NME1, CWF19L2, RRM2, MCM2, IMPA1, BIRC5, RRM1, DRG1, FBLN7, MYBL2, HNRNPF, PPAN, TIMM23, SRSF7, SNAPC2, PGAM1P2, KAT2A, SUMO2P20, PSMA7,
AMHR2, PAM16, EEF1A1P30, GMNN, MAGEA2, NDC1, RP11-667M19.1, CSE1L, GAGE13, C1QBP, ZNF707, YRDC, TTK, CCT4, PHB1, NOLC1, EXO1, PAICS, RP11-392E22.9, FANCI, XKR3, RPL36AP48, ZWINT, SAGE1
